ZSCAN26 (zinc finger and SCAN domain containing 26)
Homo sapiens, TFLink, small- and large-scale evidence

Targets (5):
CITED1 INPPL1 LYPD1 RAB1A RUVBL1
